2-hydroxyacyl-CoA lyase activity
Schizosaccharomyces pombe, Gene Ontology annotations

Catalysis of the reaction: a 2-hydroxy fatty acyl-CoA = a fatty aldehyde + formyl-CoA. The reaction acts on 2-hydroxy-3-methyl-branched fatty acyl-CoA and 2-hydroxy-long-chain fatty acyl-CoA.

Identifier: GO:0106359
Parent terms: is a aldehyde-lyase activity
Aspect: molecular function
Evidence codes: IEA electronic annotation; ISS sequence or structural similarity

Genes annotated directly (1):
- hac1 (2-hydroxyacyl-CoA lyase Hac1): enables, IEA; ISS
